iModulon: SG_6 iModulon
Species: Mycobacterium tuberculosis H37Rv
Database: iModulonDB, dataset modulome
Function: Single Genes iModulon 6
Category: Single Gene
Overlap with the known regulon: precision 0%, recall 0%
Method: independent component analysis of an RNA expression compendium
Expression variance explained: 0.14%

Member genes:
- Rv2490a: hypothetical protein
